Transcription factor: ZKSCAN5 (zinc finger with KRAB and SCAN domains 5)
Species: Homo sapiens
Database: TransmiR v3, ChIP-seq

Level 1: binding at a predicted promoter (13):
hsa-mir-9898, hsa-mir-8085, hsa-mir-6789, hsa-mir-4793, hsa-mir-1227, hsa-mir-12136, hsa-mir-568, hsa-mir-7-3, hsa-mir-27a, hsa-mir-4696, hsa-mir-24-2, hsa-mir-197, hsa-mir-23a

Level 2: binding at a promoter supported by high-throughput data (3):
hsa-mir-4680, hsa-mir-4796, hsa-mir-4785
